GO Biological Process GeneRIF
Organism: Drosophila melanogaster
Source: FlyEnrichr
Each entry lists genes linked to the term through PubMed papers that mention both.

## AMP biosynthetic process (GO:0006167)
Genes: Cirl, Dro, Tak1, Octalpha2R, Dop1R2, AMPKalpha, CrebA

## ARF protein signal transduction (GO:0032011)
Genes: p53, CadN, Egfr, siz, Arf1, EndoA, step

## ATP transport (GO:0015867)
Genes: OSCP1, Mdr49, Mdr50, Egfr, Mdr65

## ATP-dependent chromatin remodeling (GO:0043044)
Genes: 192347, Chd1, Etl1, YL-1, His2Av, nej, brm, Iswi

## Bolwig's organ morphogenesis (GO:0001746)
Genes: Ptth, eya, shg, Egfr, ato

## C-terminal protein amino acid modification (GO:0018410)
Genes: Ssu72, csul, Ubi-p63E, Rpn10, Scm, Polr2A

## D-ribose metabolic process (GO:0006014)
Genes: 192347, Wnt5, Tnks, Axn, His2Av, Parp1

## D-xylose metabolic process (GO:0042732)
Genes: N, oxt, Delta, Ser, beta4GalT7

## DNA catabolic process (GO:0006308)
Genes: Hira, aop, nmo, asf1, pnt, ey, pk

## DNA endoreduplication (GO:0042023)
Genes: SkpA, Myb, Psf2, Dref, pita, Orc4

## DNA metabolic process (GO:0006259)
Genes: Hira, aop, nmo, asf1, pnt, ey, pk

## DNA methylation (GO:0006306)
Genes: gcm, piwi, Mt2, Kdm4A, Jarid2, pps

## DNA protection (GO:0042262)
Genes: Met, Fs(2)Ket, TBPH, Hsp83, Hsp67Bc, ver, Nup358, moi

## DNA replication (GO:0006260)
Genes: 192347, Hira, CTCF, asf1, Chro

## DNA replication-independent nucleosome assembly (GO:0006336)
Genes: His3.3A, asf1, yem, Chd1, Hira

## DNA synthesis involved in DNA repair (GO:0000731)
Genes: Tlk, Chd1, tim, Caf1-55, nej, 43941

## FAD biosynthetic process (GO:0006747)
Genes: Nos, Psn, Trxr1, cry

## JAK-STAT cascade (GO:0007259)
Genes: hop, et, Socs36E, tor, Stat92E

## L-phenylalanine catabolic process (GO:0006559)
Genes: 192347, alpha-PheRS, Snap29, drpr, InR, beta-PheRS, Pur-alpha, PPO1

## Malpighian tubule development (GO:0072002)
Genes: Fas2, Mhc, Egfr, rols, Ns1, TyrRII, TyrR, Rab11

## Malpighian tubule morphogenesis (GO:0007443)
Genes: Fas2, Mhc, Egfr, rols, Ns1

## N-acetylglucosamine biosynthetic process (GO:0006045)
Genes: ph-p, N, Eogt, mmy, Gale, fng, bnl

## N-acetylglucosamine catabolic process (GO:0006046)
Genes: ph-p, N, Eogt, mmy, Gale, fng, bnl

## N-acetylglucosamine metabolic process (GO:0006044)
Genes: ph-p, N, Eogt, mmy, Gale, fng, bnl

## N-terminal peptidyl-glutamic acid acetylation (GO:0018002)
Genes: 192347, Iswi, cid, speck, 42190, chm

## N-terminal protein amino acid acetylation (GO:0006474)
Genes: 192347, Iswi, cid, speck, hyx, 42190, chm

## N-terminal protein amino acid modification (GO:0031365)
Genes: His3.3A, AstC-R2, AstC-R1, hyx, rasp, retinin

## NAD biosynthetic process (GO:0009435)
Genes: Sirt4, Wwox, Nadk1b, Alas, Pdh, Sirt2, Nmdmc, axe

## NAD metabolic process (GO:0019674)
Genes: Sirt4, Wwox, Nadk1b, Alas, Pdh, Sirt2, Nmdmc, axe

## NADH metabolic process (GO:0006734)
Genes: Sirt4, Wwox, Nadk1b, Alas, Pdh, axe

## NADP biosynthetic process (GO:0006741)
Genes: DJ-1alpha, Sik3, Hsp27, Idh, Men, Nmdmc, Sod1

## NADP metabolic process (GO:0006739)
Genes: DJ-1alpha, Sik3, Hsp27, Idh, Men, Nmdmc, Sod1

## R1/R6 development (GO:0048053)
Genes: peb, svp, N, Delta

## R3/R4 development (GO:0048057)
Genes: ds, ft, salr, salm, svp, fz

## RNA 3'-end processing (GO:0031123)
Genes: 192347, MTPAP, Dcr-2, betaTub56D, orb2, RNaseZ

## RNA localization (GO:0006403)
Genes: arm, zuc, Rap1, armi, cno, nanos

## RNA methylation (GO:0001510)
Genes: G9a, wisp, gcm, aub, Mt2, trx, for, piwi

## RNA polyadenylation (GO:0043631)
Genes: wisp, aub, Dcr-2, ps, orb2

## RNA polymerase II preinitiation complex assembly (GO:0051123)
Genes: e(y)3, Taf10, brm, Taf4, Taf1

## RNA processing (GO:0006396)
Genes: 192347, fs(1)Yb, zuc, loqs, RNaseZ, Dcr-2, Hsc70-4, armi

